GO Biological Process Annotations 2015
Organism: Homo sapiens
Source: Harmonizome

## regulation of intestinal epithelial structure maintenance
Any process that modulates the rate, frequency, or extent of intestinal epithelial structure maintenance, a tissue homeostatic process required for the maintenance of the structure of the intestinal epithelium. (Gene Ontology, GO_0060730)
Genes: NEUROD1, SLC22A5

## regulation of interleukin-18 production
Any process that modulates the frequency, rate, or extent of interleukin-18 production. (Gene Ontology, GO_0032661)
Genes: NLRP12, NOD2, TLR2, TLR9, TNF

## positive regulation of mrna binding
Any process that activates or increases the frequency, rate or extent of mRNA binding. (Gene Ontology, GO_1902416)
Genes: CDK9

## protein trans-autophosphorylation
The phosphorylation by a protein of a residue on an identical protein. For example, phosphorylation by the other kinase within a homodimer. (Gene Ontology, GO_0036290)
Genes: ERN1

## positive regulation of cholesterol biosynthetic process
Any process that activates or increases the frequency, rate or extent of the chemical reactions and pathways resulting in the formation of cholesterol. (Gene Ontology, GO_0045542)
Genes: ABCG1, FGF1, POR, PRKAA1, SREBF1

## regulation of cyclin catabolic process
Any process that modulates the frequency, rate or extent of cyclin catabolic process. (Gene Ontology, GO_2000598)
Genes: ATRAID, DAB2IP, NELL1

## regulation of hyaluranon cable assembly
Any process that modulates the frequency, rate or extent of hyaluranon cable assembly. (Gene Ontology, GO_1900104)
Genes: BMP7, HAS3, HYAL1

## regulation of glucosylceramide catabolic process
Any process that modulates the frequency, rate or extent of glucosylceramide catabolic process. (Gene Ontology, GO_2000752)
Genes: PRKCD

## s-methylmethionine metabolic process
The chemical reactions and pathways involving S-methyl-methionine (SMM). SMM can be converted to methionine by donating a methyl group to homocysteine, and concurrent operation of this reaction and that mediated by MMT sets up the SMM cycle. (Gene Ontology, GO_0033477)
Genes: BHMT, BHMT2

## negative regulation of mast cell proliferation
Any process that stops, prevents or reduces the rate or extent of mast cell proliferation. (Gene Ontology, GO_0070667)
Genes: LYN

## mitochondrial rna modification
Any RNA modification that takes place in mitochondrion. (Gene Ontology, GO_1900864)
Genes: MTO1, TRMT61B

## negative regulation of neutrophil degranulation
Any process that stops, prevents, or reduces the rate of neutrophil degranulation. (Gene Ontology, GO_0043314)
Genes: ABR, BCR

## regulation of interleukin-13 biosynthetic process
Any process that modulates the frequency, rate or extent of the chemical reactions and pathways resulting in the formation of interleukin-13. (Gene Ontology, GO_0045366)
Genes: IRF4

## cell proliferation involved in mesonephros development
The multiplication or reproduction of cells, resulting in the expansion of the population in the mesonephros. (Gene Ontology, GO_0061209)
Genes: BMP2, BMP4, GPC3

## positive regulation of ceramide biosynthetic process
Any process that activates or increases the frequency, rate or extent of ceramide biosynthetic process. (Gene Ontology, GO_2000304)
Genes: CCN1, PLA2G6, PRKCD

## negative regulation of phospholipase a2 activity
Any process that stops, prevents or reduces the frequency, rate or extent of phospholipase A2 activity. (Gene Ontology, GO_1900138)
Genes: ANXA1, PLA2R1

## 3-keto-sphinganine metabolic process
The chemical reactions and pathways involving 3-keto-sphinganine, a derivative of sphinganine with a ketone group at C3. It is an intermediate in the synthesis of sphingosine. (Gene Ontology, GO_0006666)
Genes: KDSR

## regulation of atp citrate synthase activity
Any process that modulates the frequency, rate or extent of ATP citrate synthase activity. (Gene Ontology, GO_2000983)
Genes: CHCHD10, NIPSNAP2, PHPT1

## cysteine transmembrane transport
The directed movement of cysteine across a membrane. (Gene Ontology, GO_1903712)
Genes: SLC1A1

## positive regulation of progesterone secretion
Any process that activates or increases the frequency, rate or extent of progesterone secretion. (Gene Ontology, GO_2000872)
Genes: RETN, RUNX1

## b cell chemotaxis
The directed movement of a B cell guided by a specific chemical concentration gradient. Movement may be towards a higher concentration (positive chemotaxis) or towards a lower concentration (negative chemotaxis). (Gene Ontology, GO_0035754)
Genes: CXCL13, GAS6, PIK3CD

## aggrephagy
Selective degradation of protein aggregates by macroautophagy. (Gene Ontology, GO_0035973)
Genes: ACBD5, WDFY3

## l-histidine transmembrane transport
The directed movement of L-histidine across a membrane. (Gene Ontology, GO_0089709)
Genes: SLC15A4, SLC38A3, SLC38A7

## negative regulation of cholesterol biosynthetic process
Any process that stops, prevents, or reduces the frequency, rate or extent of the chemical reactions and pathways resulting in the formation of cholesterol. (Gene Ontology, GO_0045541)
Genes: APOE, SCAP, SOD1

## arterial endothelial cell differentiation
The process in which a relatively unspecialized endothelial cell acquires specialized features of an arterial endothelial cell, a thin flattened cell that lines the inside surfaces of arteries. (Gene Ontology, GO_0060842)
Genes: HEY1, HEY2, NOTCH1, TMEM100

## cellular response to magnesium ion
Any process that results in a change in state or activity of a cell (in terms of movement, secretion, enzyme production, gene expression, etc.) as a result of a magnesium ion stimulus. (Gene Ontology, GO_0071286)
Genes: ANK3, FBP1, KCNA1, RYR3

## negative regulation of camp catabolic process
Any process that stops, prevents, or reduces the frequency, rate or extent of the chemical reactions and pathways resulting in the breakdown of the nucleotide cAMP (cyclic AMP, adenosine 3',5'-cyclophosphate). (Gene Ontology, GO_0030821)
Genes: EGLN1, MAPK7

## ciliary basal body organization
A process that is carried out at the cellular level which results in the assembly, arrangement of constituent parts, or disassembly of a ciliary basal body, a short cylindrical array of microtubules and associated proteins found at the base of a eukaryotic cilium (also called flagellum). (Gene Ontology, GO_0032053)
Genes: JHY

## defense response to tumor cell
Reactions triggered in response to the presence of a tumor cell that act to protect the cell or organism. (Gene Ontology, GO_0002357)
Genes: PLK5, PRF1

## er-dependent peroxisome organization
A process of peroxisome organization in which assembly or arrangement of constituent parts takes place in the endoplasmic reticulum. (Gene Ontology, GO_0032581)
Genes: PEX16

